Organism: Schizosaccharomyces pombe
Source: Gene Ontology annotations
Aspect: molecular function
Evidence codes: IBA biological aspect of ancestor; IEA electronic annotation

Genes annotated directly (2):
- iah1 (isoamyl acetate hydrolytic enzyme Iah1): enables, IEA; IBA
- pga3 (GPI-phospholipase A2 activity regulator): enables, IBA

Genes annotated directly: enables, IEA (10):
- pnu1 (endodeoxyribonuclease Pnu1)
- fan1 (fanconi-associated nuclease 1)
- exo1 (exonuclease I Exo1)
- scn3 (TatD DNase family Scn1)
- SPOM_SPBC16A3.12C (triglyceride lipase-cholesterol esterase)
- bst1 (GPI inositol deacylase)
- rad13 (DNA repair nuclease Rad13)
- rad2 (FEN-1 endonuclease Rad2)
- SPOM_SPBC17A3.08 (deoxyribonuclease Tat-D)
- dbr1 (RNA lariat debranching enzyme Dbr1)

Further genes annotated to more specific terms (224):
dis3, SPOM_SPCC1020.13C, ptl3, SPOM_SPAC24B11.05, dcr2, eme1, nte1, css1, rpp40, cdm1, app1, ned1, dtd1, mil1, sac11, trl1, snr1, eri1, rpr2, pth3, SPOM_SPAC1687.21, cdc6, tps2, SPOM_SPAC12G12.16C, ism1,
ptc1, pth1, rpl701, SPOM_SPCC1672.01, SPOM_SPBPJ4664.05, pct1, SPOM_SPAC22H12.03, SPOM_SPBP8B7.31, vrs2, pho4, slx1, rnh201, SPOM_SPBC1271.03C, rnh1, ppb1, bem46, SPOM_SPBPB10D8.02C, dna2, fpb26, SPOM_SPBP4H10.17C, fas1, trz1, azr1, rpp1, ppa1,
gde1, pgl1, ppa2, rex4, pnk1, hdd1, exo2, pop5, SPOM_SPBC409.18, plb1, plc1, sgp1, pmp1, swi10, ptn1, SPOM_SPBC1348.10C, uve1, SPOM_SPAC513.02, cdc25, rtr1, SPOM_SPAC3A12.08, SPOM_SPBC3F6.01C, SPOM_SPAC8E11.04C, ser2, SPOM_SPBC9B6.11C,
rex1, cdc27, ptc4, rnh202, SPOM_SPBPB21E7.02C, pho1, pop23, dhp1, SPOM_SPCC417.12, siw14, ysh1, mre11, pyp2, duf8901, SPOM_SPAC10F6.17C, fcp1, trz2, lrs1, mgl1, SPOM_SPAC4G8.09, ayr1, ptc2, SPOM_SPAC5H10.03, pyp1, rrp6,
aps1, rrp17, gep4, SPOM_SPAC9G1.08C, pho2, pop8, pgc1, caf1, rrp42, syj2, pan2, the4, SPOM_SPAC144.17C, ach1, irs1, rrp43, pzh1, SPOM_SPAC25B8.12C, apn2, plb5, fbp1, mpp6, meu32, pyp3, glo2,
SPOM_SPAC7D4.05, pud1, psr1, mpn1, mrpl15, ppe1, rad16, ted1, ptf1, ptc3, dfr1, SPOM_SPCC777.06C, SPOM_SPAC1F12.06C, rmp1, sac12, mus81, SPOM_SPCC1840.07C, ibp1, mtr4, plb3, exo5, ago1, tdp1, pph3, fig4,
prs1, din1, cgs2, rrp46, cld1, vrs1, SPOM_SPACUNK4.15, odr1, ssu72, ptl2, SPOM_SPAC20G8.02, sds21, sts5, atg15, SPOM_SPCC1020.07, dcr1, SPOM_SPAC17G6.03, inp53, pho8, pso2, syj1, rpm1, mrpl3, SPOM_SPCC1672.09, pop100,
pdf1, SPOM_SPAC1039.02, rnh203, SPOM_SPBC14C8.15, tpp1, clp1, SPOM_SPCC1620.13, isn1, SPOM_SPBPB2B2.06C, SPOM_SPAPB2B4.06, ccr4, plb2, rad55, SPOM_SPBC4.06, pac1, ymr1, SPOM_SPBC21H7.03C, rpp21, pop7, pop4, ala1, utr4, pld1, cdc20, rrp45,
ppa3, stp1, pth4, SPOM_SPBC17A3.06, plb4, tri1, SPOM_SPAC57A10.08C, ptl1, rex3, SPOM_SPBC609.01, pth2, pog1, duf89, cce1, dis2, plg7, tol1, dis32, the13, rog1, SPOM_SPCC13B11.03C, nem1, dph7, rex2

GO term: hydrolase activity, acting on ester bonds
Catalysis of the hydrolysis of any ester bond.
Identifier: GO:0016788
Synonyms: esterase activity
Parent terms: is a hydrolase activity
Child terms with annotated genes: single-stranded DNA endonuclease activity (6); ribonuclease MRP activity (11); exonuclease activity (43); sulfuric ester hydrolase activity (1); lipase activity (27); thiolester hydrolase activity (13); DNA endonuclease activity, producing 5'-phosphomonoesters (6); DNA endonuclease activity, producing 3'-phosphomonoesters (5); RNA endonuclease activity producing 5'-phosphomonoesters, hydrolytic mechanism (23); double-stranded RNA-specific ribonuclease activity (5); deoxyribonuclease (pyrimidine dimer) activity (1); phosphoric ester hydrolase activity (100); flap endonuclease activity (6); carboxylic ester hydrolase activity (39); double-stranded DNA endonuclease activity (1)
